Organism: Mus musculus
Source: Mouse Genome Informatics, Mammalian Phenotype annotations of single-gene genotypes

Genes whose perturbation gives this phenotype (6):
- Lactb2 (lactamase, beta 2): Lactb2<Tg(Igh-Meis1)2770Amb>/Lactb2<Tg(Igh-Meis1)2770Amb> PMID:12374767
- Bhlha15 (basic helix-loop-helix family, member a15): Bhlha15<tm1Skz>/Bhlha15<tm1Skz> PMID:17901072
- Cdkn1c (cyclin dependent kinase inhibitor 1C): Cdkn1c<tm1Kat>/Cdkn1c<tm1Kat> PMID:10731669
- Hoxa10 (homeobox A10): Hoxa10<tm1Rilm>/Hoxa10<tm1Rilm> PMID:9915571
- Fgfr2 (fibroblast growth factor receptor 2): Fgfr2<svs>/Fgfr2<svs> PMID:12666202
- Kiss1 (KiSS-1 metastasis-suppressor): Kiss1<tm1Coll>/Kiss1<tm1Coll> PMID:17563351

Further genes annotated to more specific terms (3):
Gdf7, Hoxa13, Safb

Phenotype: abnormal seminal vesicle development
aberrant or incomplete differentiation of either of the paired sac-like glandular structures situated posterolateral to the urinary bladder in the male and functioning as part of the reproductive system; seminal vesicles develop from the segments of the Wolffian ducts immediately adjacent to the urogenital sinus
Identifier: MP:0013317
Synonyms: abnormal gonecyst development; abnormal seminal gland development; gonecyst dysgenesis; seminal gland dysgenesis; seminal vesicle dysgenesis
Parent terms: is a abnormal seminal vesicle morphology; is a abnormal reproductive system development; is a abnormal gland development
Child terms with annotated genes: abnormal branching involved in seminal vesicle morphogenesis (4)
